microRNA set: negative regulation of myoblast differentiation
Species: Mus musculus
Database: miEAA, miRPathDB GO Biological process mature

microRNAs (2):
- mmu-miR-590-5p
- mmu-miR-5104
